# Erythroid cell:Umbilical Cord Blood

Organism: Homo sapiens
Source: Enrichr library CellMarker Augmented 2021
Set type: marker genes of a cell type
Resource: http://biocc.hrbmu.edu.cn/CellMarker/

Genes (100):
SDE2, RBL1, TMEM161B, BRCA2, CEP57L1, CEP76, RIF1, GYPB, ALG10, KIF14, DDX21, SASS6, DCUN1D1, WDR36, HBZ, LIN54, GYPE, CA1, MPHOSPH9, KIF20B, CD46P1, NUP58, ZBTB11, PRMT3, CHML,
WDHD1, NUP153, DNA2, CENPI, ABCB10, SUZ12, TBC1D31, GEN1, FECH, AMMECR1, TOPBP1, NUP98, NUP155, HEMGN, CEP295, FANCM, ATAD5, BMP2K, NAA15, CDC27, RCL1, KNTC1, ZNF451, CEP192, NUP107,
WRN, CENPL, ATAD2, HBBP1, GYPA, GAPVD1, OPA1, UBA6, KIF18A, CCDC18, SPTA1, MMS22L, YOD1, FRRS1, DPY19L1P1, ZGRF1, RBM15, PRPF40A, FANCB, ERI1, FIRRM, RHAG, CLSPN, LARP4, HBS1L,
HBG2, VRK1, HBG1, NEIL3, CEP152, MCM8, PSME4, POLE2, MTBP, CENPE, STIL, SMC4, RFESD, PARPBP, ARHGAP11B, POLQ, HBE1, PPIP5K2, TRPM7, ESCO2, KIAA1586, BRCA1, KLF1, NAP1L4P1, TFRC
